Set: ACVR1
Species: Homo sapiens
Database: Enrichr library BioPlex 2017
Set type: proteins that physically interact with the named protein or belong to its complex
Resource: http://bioplex.hms.harvard.edu/

Genes (11):
- ACVRL1 (activin A receptor like type 1)
- ARV1 (ARV1 fatty acid homeostasis modulator)
- BMPR1A (bone morphogenetic protein receptor type 1A)
- BMPR2 (bone morphogenetic protein receptor type 2)
- CD320 (CD320 molecule)
- GRAMD1A (GRAM domain containing 1A)
- LRRIQ1 (leucine rich repeats and IQ motif containing 1)
- MRAP2 (melanocortin 2 receptor accessory protein 2)
- RNF149 (ring finger protein 149)
- TGFBRAP1 (transforming growth factor beta receptor associated protein 1)
- TNFRSF10A (TNF receptor superfamily member 10a)
